# PMC5728719-elife-28415-fig2-data1.xlsx-13 Front V 15 Trailer DE Dn txt-Name

Organism: Homo sapiens
Source: Enrichr library Rummagene signatures
Set type: gene sets mined from supplementary tables of open-access papers
Resource: https://rummagene.com/

Labelled down (221):
CDH12, MAPK8IP1, NOS1, CACNG4, CA13, KERA, RBBP8, CYP26A1, WNT7B, NFATC2, SAMSN1, GRB7, PPP1R17, NMUR1, DVL1, HS3ST5, NECAB1, PKDCC, RGSL1, BCO2, PPM1J, ENO2, FBXL13, EPHA4, SLC26A4,
PPFIA4, GNA14, SYT6, CHMP4C, MEGF10, SHOC1, EFHB, MAP1A, CHRNA3, NR2E3, LPAR3, ADAM19, MOXD1, CRHR1, GABRR3, TAFA1, SPIRE2, LRRN3, AGR3, SCG3, CNTN1, MDGA2, PADI3, MC5R, CALHM5,
CDH7, ELAVL2, SBK1, TMSB10, ENTPD3, WEE2, PODXL2, MLC1, COL7A1, PPP1R1C, RPH3A, MYO3B, NALF2, CERKL, ADGRG6, KLHL40, GNG13, CALCA, ATP6V1G3, GDF5, SSTR3, CRYBA4, NTSR1, GALNT9, PIGR,
SEZ6L, TSGA10, NEUROD4, PTX3, PKD1L3, NHLH1, NEUROD1, ALLC, PLCXD1, TOGARAM2, ADGB, EPN3, ZBTB20, SYT4, AMIGO3, GDF10, BPIFB3, CCDC170, LRRC17, PPP2R2C, LINC02210-CRHR1, GPR37L1, ELAVL4, BRINP3, AGXT,
AGBL1, CHRNA10, SCUBE2, CALB1, FAM81A, DRD3, SRL, MYO1H, BAIAP2L2, FGF16, NYAP2, FGF20, ZNF488, GPR20, FGL1, ASS1, HBZ, MATN1, CA7, NOL4, CPEB4, ACACB, STMN2, RSAD2, PSD2,
GPR139, VIL1, MMD2, GPM6A, ELF3, MAB21L4, CASQ2, HMX2, ADCY7, BRDT, CHRNB4, GFRAL, SOX10, ATP10B, ATP7B, AOAH, TRPM8, KIF19, WFIKKN2, DVL1P1, PHC3, SYT8, ECEL1, OPTC, AGT,
KCNK3, ABI3BP, TRPC7, CEP126, CRYBB1, MAMDC2, ST18, CCDC60, PKIB, TMEM132E, PTPRR, NEFM, NEFL, PRDM12, PLP1, ASB2, FMO3, ANKRD33B, RRAD, SNCA, MYT1, PADI1, FHAD1, SRRM3, SHISA3,
PSCA, MEP1B, CHGA, FOXD1, TLR4, DOCK8, SSTR2, CAV3, TLX2, CORIN, ZBBX, FAH, WDR17, HCN2, RTN1, HMX1, KIT, CA12, CITED4, NEFH, NME1, AKAP14, WDFY4, LMX1A, SLCO4A1,
WSCD2, AMPH, POU4F3, EMILIN3, GABRR2, GOLGA7B, GADL1, TAGLN3, CREB3L3, ZMAT4, NRIP3, SNAP91, FAM3B, CAPN9, TNNT3, IL20RA, SHOX2, TRAPPC3L, RUSC2, HTRA3, SYT10

Study: PMC5728719
